Pancreas_Grutzmann05_41genes
Homo sapiens, GeneSigDB

Table 2. Differentially expressed genes in PDAC exclusively identified by meta-analysis  Acc. no.: GenBank accession number; FC: ratio of the observed expression level changes; T meta: occurrence of a gene in the published gene list of upregulated genes in the four publications used for the meta-analysis; N meta: occurrence of a gene in the published gene list of downregulated genes in the four meta-analysis publications (Crnogorac-Jurcevic et al.  2003; Friess et al.  2003; Iacobuzio-Donahue et al.  2003b; Logsdon et al.  2003); T other: occurrence of a gene in the published gene list of upregulated genes in five other publications investigating gene expression of PDAC using microarray; N other: occurrence of a gene in the published gene lists of downregulated genes in these publications (Friess et al.  2001; Han et al.  2002; Grutzmann et al.  2003; Iacobuzio-Donahue et al.  2003a; Nakamura et al.  2004); PDAC  Ca.  PM: an X indicates a reference found in the PubMed database  06/2004 for a given gene and 'pancreatic cancer' (PDAC)  'cancer' (Ca)  or 'prognostic marker' (PM). The complete table is available as supplement

Tissue: Pancreas
Study organism: Human
Platform: Custom cDNA Array
Source paper: PMID 15897887, Table21

Genes (38):
LOXL1, CLOCK, BST2, C5, EPHX2, ARHGEF2, ALDH1A1, ECM1, NDUFB7, NREP, CTSK, F11, FBN1, RCN1, EPS8, IGFBP5, LAMA4, H2AC18, PMP22, MST1, MT1X, LMF2, ITPRID2, COL5A2, ALDOC,
BCAT1, CYBA, DMAC2L, MYL9, KLF5, ANXA8, CLIC1, CSTB, PXDN, MSN, GBP1, MPP3, C2
